Organism: Homo sapiens
Source: Alliance of Genome Resources disease annotations
Evidence codes: IDA direct assay; IEA electronic annotation; IEP expression pattern

Associated genes (11):
- CYP19A1 (cytochrome P450 family 19 subfamily A member 1): marker via orthology, IEA based on Cyp19a1 (Rno)
- EMP2 (epithelial membrane protein 2): implicated via orthology, IEA based on Emp2 (Mmu)
- GRIN2B (glutamate ionotropic receptor NMDA type subunit 2B): marker via orthology, IEA based on Grin2b (Rno)
- GRIN1 (glutamate ionotropic receptor NMDA type subunit 1): marker via orthology, IEA based on Grin1 (Rno)
- SERPINE1 (serpin family E member 1): marker, IEP PMID:26903689
- AGTR1 (angiotensin II receptor type 1): marker via orthology, IEA based on Agtr1a (Rno)
- PPARGC1A (PPARG coactivator 1 alpha): marker via orthology, IEA based on Ppargc1a (Rno)
- ITGA2 (integrin subunit alpha 2): marker via orthology, IEA based on Itga2 (Rno)
- PDX1 (pancreatic and duodenal homeobox 1): marker via orthology, IEA based on Pdx1 (Rno)
- EPO (erythropoietin): implicated, IDA PMID:20809703
- GRIN2A (glutamate ionotropic receptor NMDA type subunit 2A): marker via orthology, IEA based on Grin2a (Rno)

Disease: placental insufficiency
A placenta disease that is characterized by insufficient blood flow to the placenta during pregnancy.
Identifier: DOID:3891
Synonyms: placental dysfunction; uteroplacental insufficiency; uteroplacental vascular insufficiency
Parent terms: is a placenta disease
